ITFG1 (Homo sapiens): relations recorded in MSigDB transcription factor motif sets

ITFG1 has its expression controlled by ELK1; ETV7; GABPA; GABPB1; GABPB2; PAX4; TCF3.